Disease: Hydrocephalus with stenosis of the aqueduct of Sylvius
Species: Homo sapiens
Database: Orphanet rare diseases and associated genes
Description: A congenital, X-linked, clinical subtype of L1 syndrome characterized by severe hydrocephalus often of prenatal onset, adducted thumbs, spasticity (mostly evidenced by brisk tendon reflexes and extensor plantar responses) and moderate to severe intellectual disability. This subtype represents the severe end of the L1 syndrome spectrum and is associated with poor prognosis.
Identifier: ORPHA:2182
Parent terms: is a L1 syndrome

Associated genes (1):
- L1CAM (L1 cell adhesion molecule): disease-causing germline mutation(s), PMID:20301657
